Kinase: GUCY2C (guanylate cyclase 2C)
Species: Homo sapiens
Database: KEA3, GTEx.coexp library
Content: genes co-expressed with the kinase across GTEx samples

Co-expressed genes (300):
ABHD3 ABO ACE ACE2 ACSL5 ADGRG7 ADTRP AGR3 AKR1C3 ALPI AMN ANKRD40CL ANKS4B ANO9 ANPEP ANXA13 AOC1 APOA4 APOBEC1 ARHGEF16 ATOH1 ATP10B ATP1A1 ATP2C2 ATP8B1
B3GALT5 B3GNT3 B3GNT6 B3GNT7 B4GALNT2 BAIAP2L2 BCL2L15 BEST2 BEST4 BPNT1 BTNL3 BTNL8 C11orf86 C1QTNF12 C3orf85 CA7 CALML4 CAPN5 CASP16P CASP6 CASP7 CD2AP CDC42EP5 CDH17 CDHR2
CDHR5 CDKN2B-AS1 CDX1 CDX2 CEACAM1 CEACAM18 CEACAM5 CEACAM7 CES2 CES3 CGN CHP2 CHST5 CLCA1 CLDN15 CLDN3 CLDN7 CLRN3 CORO2A COXFA4L3 CPO CYP4F12 DDC DEFA5 DEFA6
DENND1B DGAT1 DGKQ DNM2 DPEP1 DQX1 DSG2 EFNA2 ENPEP ENTPD5 ENTPD8 EPCAM EPCAM-DT EPHA10 EPHB2 EPS8L3 ERICH4 ERN2 ETHE1 F2RL1 FABP1 FABP2 FABP6 FAM151A FOXH1
FRYL FUCA1 FXYD3 GAL3ST2 GAU1 GBA3 GCNT3 GLOD5 GNA11 GPA33 GPR35 GSDMB GSKIP GUCA2A GUCA2B HECTD3 HEPACAM2 HEPH HHLA2 HKDC1 HNF4A HNF4G HOXB5 HOXB6 HOXB9
HSD11B2 HSD17B11 HSD17B2 HTR3E HTR4 IHH INAVA ISX KCNA6 KCNJ13 KRT19 KRT20 KRT8 LGALS3 LGALS4 LINC00974 LINC01637 LINC01648 LINC01842 LINC01843 LINC02000 LINC02023 LINC02313 LINC02441 LRRC19
LRRC31 LRRC75A MALRD1 MARVELD3 MEP1A MEP1B MGAT4B MIER3 MIR3131 MISP MOGAT2 MOGAT3 MROH3P MS4A10 MS4A12 MS4A8 MTMR11 MTTP MUC12 MUC13 MUC17 MUC2 MUC3A MVP MYO1A
MYO7B MYRFL NAAA NAALADL1 NBPF7P NHERF4 NOX1 NXPE1 NXPE2 NXPE4 OAT OMP OTOP2 P2RY4 PAX4 PCK2 PDE9A PEX26 PHGR1 PHLPP2 PIGR PIGZ PLA2G10 PLAAT2 PLCB3
PLEKHG6 PLEKHJ1 PLS1 PPP1R14D PRELID2 PRORY PRR15 PRR15L PRSS8 PTPRH PYY R3HDML RBMY2EP RBP2 REG4 REP15 RETNLB RXFP4 SACK1E SATB2 SATB2-AS1 SCIN SELENBP1 SEMA4G SH2D7
SI SLC10A2 SLC13A1 SLC13A2 SLC15A1 SLC17A8 SLC23A1 SLC23A3 SLC26A2 SLC26A3 SLC28A2 SLC35A3 SLC35G1 SLC37A1 SLC39A4 SLC3A1 SLC44A4 SLC51B SLC52A1 SLC5A1 SLC5A9 SLC67A1 SLC67A1-AS SLC6A19 SLC7A9
SMIM22 SMIM24 SMIM31 SMPD3 SMPDL3A SPINK4 ST14 ST6GALNAC1 STYK1 SULT1A2 SULT1B1 TBX10 TDP2 TINAG TJP3 TM4SF20 TM6SF2 TMC4 TMC5 TMEM171 TMEM236 TMEM253 TMEM37 TMEM45B TMEM54
TMIGD1 TNFRSF11A TPSG1 TRABD2A TREH TRIM15 TRIM31 TRPM4 TRPM5 TRPM6 TSPAN1 TSPAN8 TUBAL3 UGT1A10 UGT2A3 UGT2B17 URAD USH1C VDR VIL1 VILL VSIG10 XPNPEP2 ZG16 ZZEF1
